Organism: Homo sapiens
Source: miEAA, miRTarBase mature

microRNAs (1):
- hsa-miR-143-3p

microRNA set: CHST10
